EMILIN1 (Homo sapiens): relations recorded in curated interaction databases

EMILIN1 interacts with ABI3 (IntAct/BioGRID) [PMID 32296183]; AFG2B (BioGRID) [PMID 33961781]; AHNAK2 (BioGRID) [PMID 33961781]; APOE (IntAct) [PMID 32814053]; ARRB2 (IntAct/BioGRID) [PMID 28514442, 33961781]; ATXN2 (BioGRID) [PMID 33961781]; BBS1 (BioGRID) [PMID 33961781]; BEX3 (IntAct/BioGRID) [PMID 25416956, 32296183]; BEX5 (IntAct/BioGRID) [PMID 25416956, 31515488]; BFSP1 (IntAct/BioGRID) [PMID 32296183]; C1QTNF9 (BioGRID) [PMID 33961781]; CCDC18 (IntAct/BioGRID) [PMID 28514442, 33961781]; CCDC8 (BioGRID) [PMID 31343991]; CDC23 (BioGRID) [PMID 17609108]; CDC27 (BioGRID) [PMID 17609108]; CDCA8 (IntAct/BioGRID) [PMID 32296183]; CENPQ (IntAct/BioGRID) [PMID 32296183]; CEP170 (IntAct/BioGRID) [PMID 28514442, 33961781]; CEP57 (BioGRID) [PMID 33961781]; COG7 (BioGRID) [PMID 26871637]; DCTN2 (BioGRID) [PMID 17609108]; DDHD2 (IntAct/BioGRID) [PMID 28514442, 33961781]; DDIT4L (IntAct) [PMID 32296183]; DGKQ (BioGRID) [PMID 33961781]; DNAJC11 (BioGRID) [PMID 33961781].
EMILIN1 interacts with DNAJC12 (IntAct/BioGRID) [PMID 28514442, 33961781]; DR1 (IntAct) [PMID 32814053]; DYNC1I1 (BioGRID) [PMID 17609108]; EIF4G1 (IntAct/BioGRID) [PMID 28514442]; ELAVL4 (IntAct) [PMID 32814053]; EMILIN2 (BioGRID/HPRD) [PMID 11278945]; FBXO28 (IntAct/BioGRID) [PMID 28514442, 32296183, 33961781]; FBXO46 (IntAct/BioGRID) [PMID 28514442]; FDXR (IntAct/BioGRID) [PMID 28514442, 33961781]; FZR1 (BioGRID) [PMID 17609108]; GNG13 (IntAct/BioGRID) [PMID 32296183]; GOLGA2 (BioGRID) [PMID 33961781]; GTPBP6 (BioGRID) [PMID 33961781]; HOMER1 (IntAct/BioGRID) [PMID 28514442, 33961781]; HTT (IntAct) [PMID 32814053]; IFT20 (IntAct/BioGRID) [PMID 25416956, 32296183]; ITGA4 (HPRD) [PMID 12456677]; ITGB1 (IntAct/HPRD) [PMID 12456677]; KCMF1 (BioGRID) [PMID 33961781]; KERA (BioGRID) [PMID 33961781]; LAIR2 (IntAct/BioGRID) [PMID 25416956, 32296183]; LRIF1 (IntAct/BioGRID) [PMID 28514442, 33961781]; LRRIQ1 (BioGRID) [PMID 32296183]; MAP3K7 (IntAct/BioGRID) [PMID 28514442, 33961781]; METTL15 (IntAct/BioGRID) [PMID 28514442, 33961781].
EMILIN1 interacts with MIA2 (IntAct/BioGRID) [PMID 25416956]; MIDN (BioGRID) [PMID 33961781]; MTMR9 (IntAct/BioGRID/HPRD) [PMID 10688190, 16189514, 19447967, 21516116, 25416956, 29892012 and 2 more]; MTPAP (IntAct/BioGRID) [PMID 28514442, 33961781]; MTR (BioGRID) [PMID 33961781]; MYO9B (BioGRID) [PMID 33961781]; NECAB2 (IntAct/BioGRID) [PMID 27107012]; NF2 (IntAct) [PMID 32814053]; NFRKB (IntAct/BioGRID) [PMID 28514442, 33961781]; NMI (IntAct/BioGRID/HPRD) [PMID 16189514, 25416956, 27107012]; NT5DC2 (BioGRID) [PMID 33961781]; NUMA1 (BioGRID) [PMID 17609108]; NUP214 (IntAct/BioGRID) [PMID 28514442, 33961781]; ODF2L (IntAct/BioGRID) [PMID 28514442, 33961781]; PARS2 (BioGRID) [PMID 33961781]; PDLIM5 (IntAct/BioGRID) [PMID 28514442, 33961781]; PEX6 (BioGRID) [PMID 33961781]; PLAC9 (IntAct/BioGRID) [PMID 25416956, 32296183]; PPFIA3 (IntAct/BioGRID) [PMID 28514442, 33961781]; PRKAA2 (IntAct/BioGRID) [PMID 32296183]; PUS1 (BioGRID) [PMID 33961781]; RABGEF1 (IntAct/BioGRID) [PMID 32296183]; RAD51AP1 (BioGRID) [PMID 33961781]; RDH13 (IntAct/BioGRID) [PMID 28514442, 33961781]; RGP1 (BioGRID) [PMID 33961781].
EMILIN1 interacts with RIBC1 (IntAct/BioGRID) [PMID 25416956, 32296183]; RPL23 (IntAct/BioGRID) [PMID 28514442, 33961781]; RPS4Y2 (BioGRID) [PMID 33961781]; RPUSD3 (IntAct/BioGRID) [PMID 28514442]; RRBP1 (IntAct/BioGRID) [PMID 28514442, 33961781]; SMC1A (BioGRID) [PMID 33961781]; SNAPC5 (IntAct/BioGRID) [PMID 32296183]; SPAG5 (IntAct/BioGRID) [PMID 28514442, 33961781]; SPC24 (IntAct/BioGRID) [PMID 28514442, 33961781]; SRPK1 (IntAct) [PMID 23602568]; TAB1 (IntAct/BioGRID) [PMID 28514442, 33961781]; TAB2 (IntAct/BioGRID) [PMID 28514442, 32296183, 33961781]; TAB3 (IntAct/BioGRID) [PMID 28514442, 33961781]; TAX1BP1 (IntAct/BioGRID) [PMID 25416956, 28514442, 32296183, 33961781]; TBC1D4 (BioGRID) [PMID 33961781]; TBP (BioGRID) [PMID 33961781]; TNIP2 (IntAct/BioGRID) [PMID 28514442, 33961781]; TP53BP2 (BioGRID) [PMID 33961781]; TRAF6 (IntAct/BioGRID) [PMID 28514442, 33961781]; TRAF7 (BioGRID) [PMID 33961781]; TRMT61A (IntAct/BioGRID) [PMID 28514442]; TSNAX (IntAct/BioGRID) [PMID 32296183]; TTF2 (BioGRID) [PMID 33961781]; UBOX5 (BioGRID) [PMID 33961781]; UBR4 (BioGRID) [PMID 33961781].
EMILIN1 interacts with UBXN1 (IntAct/BioGRID) [PMID 28514442, 33961781]; WDCP (IntAct/BioGRID) [PMID 28514442, 33961781]; WDR11 (BioGRID) [PMID 33961781]; YJU2 (IntAct/BioGRID) [PMID 27107012]; ZC2HC1C (IntAct/BioGRID) [PMID 25416956, 32296183]; ZMYM6 (IntAct/BioGRID) [PMID 28514442, 33961781]; ZNF146 (BioGRID) [PMID 33961781]; ZNF185 (BioGRID) [PMID 33961781]; ZNF655 (IntAct/BioGRID) [PMID 32296183].
EMILIN1 is in a complex with ITGA4 (CORUM) [PMID 12456677]; ITGB1 (CORUM) [PMID 12456677].